# Tanespimycin

Organism: Homo sapiens
Source: DSigDB
Evidence: ChEMBL activity

Targets (3):
- HIF1A (hypoxia inducible factor 1 subunit alpha)
- HSP90AA1 (heat shock protein 90 alpha family class A member 1)
- HSP90AB1 (heat shock protein 90 alpha family class B member 1)
